acrosomal membrane
Gallus gallus, Gene Ontology annotations

The membrane that surrounds the acrosomal lumen. The acrosome is a special type of lysosome in the head of a spermatozoon that contains acid hydrolases and is concerned with the breakdown of the outer membrane of the ovum during fertilization.

Identifier: GO:0002080
Parent terms: is a secretory granule membrane; part of acrosomal vesicle
Child terms with annotated genes: outer acrosomal membrane (1)
Aspect: cellular component
Evidence codes: IBA biological aspect of ancestor; IEA electronic annotation

Genes annotated directly (1):
- SPACA1 (sperm acrosome associated 1): is active in, IBA | located in, IEA

Genes annotated directly: located in, IEA (11):
- ATP8B3 (ATPase phospholipid transporting 8B3)
- BSG (basigin)
- CAV1 (caveolin 1)
- CAV2 (caveolin 2)
- CFAP65 (cilia and flagella associated protein 65)
- HYAL3 (hyaluronoglucosaminidase 3)
- SLC2A14 (solute carrier family 2 member 14)
- TRIP11 (thyroid hormone receptor interactor 11)
- USP8 (ubiquitin specific peptidase 8)
- VPS13B (vacuolar protein sorting 13 homolog B)
- ZPBP1 (zona pellucida binding protein 1)

Further genes annotated to more specific terms (1):
TEKT3
